Organism: Homo sapiens
Source: Rat Genome Database Vertebrate Trait annotations
Evidence codes: ISO sequence orthology

Genes annotated directly (5):
- ASIP (agouti signaling protein): ISO from OMIA PMID:12692166; ISO from OMIA PMID:23519866
- DEFB103A (defensin beta 103A): ISO from OMIA PMID:12692166
- MC1R (melanocortin 1 receptor): ISO from OMIA PMID:12692165
- PMEL (premelanosome protein): ISO from OMIA PMID:12580795
- PSMB7 (proteasome 20S subunit beta 7): ISO from OMIA PMID:18513894

Trait: coat/hair pigmentation trait
Any measurable or observable characteristic related to the deposition or aggregation of coloring matter in the hair, wool, or fur of an organism, that is, of either a single cylindrical, keratinized, often pigmented filament characteristically growing from the epidermis of a mammal, or of the aggregate of all such filaments.
Identifier: VT:0010463
Synonyms: coat color trait; coat/hair color trait; hair color trait; hair colour measurement
Parent terms: is a coat/hair morphology trait
